Organism: Mus musculus
Source: miEAA, miRTarBase mature

microRNAs (4):
mmu-miR-329-3p, mmu-miR-362-3p, mmu-miR-374c-5p, mmu-miR-466n-3p

microRNA set: Magee1
